# CARBENICILLIN

Organism: Homo sapiens
Source: Probes & Drugs

Targets (8):
- DACB: inhibitor; drug target
- MRCB: inhibitor; drug target
- DACC: inhibitor; drug target
- MRCA: inhibitor; drug target
- FTSI: inhibitor; drug target
- DACA: inhibitor; drug target
- MRDA: inhibitor; drug target
- BLA: substrate
